TAL1 (part 2 of 4)
Homo sapiens, Harmonizome dataset ENCODE Transcription Factor Targets

T-cell acute lymphocytic leukemia 1.  (NCBI Entrez Gene Database, 6886)

Link: http://www.ncbi.nlm.nih.gov/gene/6886
Set type: transcription factor
Association: target gene-transcription factor associations by binding of transcription factor near transcription start site of gene
Measurement: transcription factor DNA-binding by ChIP-seq

Genes, continued:
GCDH, RCSD1, PRKX, MIR4529, PLAG1, BCL7B, PLK4, RTEL1-TNFRSF6B, CARD9, ANKRD31, OR2T4, SEC61G, LOC644656, IDI1, ATG14, ZNF451, OR2T1, PDE7A, SHPK, PMM2, NAPEPLD, BMF, NEAT1, KCTD15, UTP23,
ZNF440, PROS1, CBLN3, LOC100289511, RABGAP1, LRIF1, ZNF398, DIS3L, AGAP2, ZNF160, LOC340017, ALG14, ABI3, MRPL41, SNHG15, WNT11, MAGEF1, RCL1, PSEN1, SLC25A1, MBD3, GAN, FAM117B, ACAD10, ENOX2,
MIR4420, TMEM42, PSMC3, SETD9, PCCB, ITGA4, JAM2, SLBP, ART1, RING1, PDCD6IP, PKN2, SNORA69, CEP20, SERAC1, RORA, ACTR8, CAV2, LOC647323, OIP5-AS1, TRAF3IP2-AS1, SMC6, NIPSNAP3A, FAM193B, RCN2,
TMEM184C, TLE5, CALM1, MTREX, KLHL42, ARNT, NFATC1, MYH7B, MYO18A, ZNF664, ZNF664-FAM101A, GGTA1P, SIPA1L3, USP32, TMPPE, MGAT2, SHOC2, NMT2, SLC25A23, VTRNA1-3, P2RX1, GTSF1, TPM4, HIGD1A, CNPPD1, ANAPC15,
PPP1R3F, ADPRM, RAP1GDS1, TRIM63, SACK1D, TPK1, PRKAR1A, ZNF510, MTIF3, NDUFA9, FNBP1, SF1, RLF, FPGT, RILP, MYLK4, LPCAT4, GUSBP11, SLC10A7, TYMSOS, IDE, MACIR, EXPH5, SDSL, GUSBP2,
LINC00092, METTL21A, LARP7, IBTK, NOLC1, CNOT10, MYO18B, IWS1, TUBD1, FOSB, DLL4, DNAJC13, TRIM68, MTMR4, LENG1, OR2H2, TNFRSF8, VASN, POLD1, CFAP97, ATL2, LCMT1, ZNF641, PRIM2, CITED2,
IFIT1, LAMTOR5, TNFAIP1, DIMT1, DXO, VPS37A, RSAD1, SEMA3B, CD63, LOC256880, URB1, ZCCHC4, SHF, ABCB6, WHAMMP3, POM121C, MIR1284, SWI5, SMPD1, KRAS, CLCC1, YBX1, EEF1AKMT1, RGS9, CDK5RAP3,
MED17, GRK4, EAF2, MIR639, LDHA, ENY2, MAPK7, FBF1, PPM1G, WASHC4, SUFU, WFIKKN1, PP2D1, ING2, NDUFS7, BNIP3L, REPS2, FTSJ1, MIR548H2, SOCS1, OS9, H2AC25, LMBR1, TIGD2, MARF1,
PPM1F, MMAB, EDEM1, EPRS1, CALCOCO1, POLA2, HSDL1, GMPR2, AP4E1, CLASRP, TXNDC11, TNFRSF12A, NEMF, IFT88, NFE2L1, COTL1, NDFIP1, IL7, RIMOC1, FKBP1B, H1-10-AS1, DCAF17, SHLD2, NPAS4, KIFAP3,
CCT6A, LGI4, MIR3613, HEATR5B, PTPN1, GABRE, ZCRB1, SLC67A2, NFXL1, TMEM138, LOC441204, RIPPLY1, FOXM1, NSA2, MIR1260B, F10, PNCK, TRMT6, NPPA, RFC3, SAP30BP, DGCR6L, WDR24, ARHGAP18, SYNGR2,
MICALL2, TRNT1, NUP50, OTUD7B, DCXR, PPP6R3, JRKL, SRRM1, MIR4659B, MFSD8, RPIA, TUBGCP3, RSF1, SND1-IT1, CWC22, EIF3L, STX1A, COL6A5, SNORD36B, CEP78, ABCB4, PRADC1, KBTBD6, PCDHGC5, ATXN7L1,
ATAD2, JMY, BLTP2, CCRL2, CCNI, PMS2P4, POGLUT1, MFGE8, LOC400620, COMMD7, OR4D1, DPYD, SFR1, SEC22B, EHD1, ZUP1, SYF2, KIAA1586, LTB4R, HERPUD1, SAYSD1, CETN4P, CCDC186, KNTC1, NUCKS1,
NUMBL, RP9, ERP44, IRAG2, SUGCT, POLR3GL, SAC3D1, ST6GAL1, INMT-MINDY4, TCTN3, EID2, TBC1D15, MINDY2, SPHK1, AIG1, DUSP19, THRAP3, RTBDN, LOC653486, ZNF30, UBC, ZNF100, PLXNB3, C21orf58, CCND3,
BOK, SLC23A2, ZMYM2, LINC01465, EGFL7, MRFAP1, PTOV1, ZNF767P, HMGCR, NMRK1, KIF15, LIG1, TIGD1, CARNS1, TFAP2A, FZD5, SAMSN1, SAPCD2, SMARCA5, MSANTD4, UNK, POLL, SAFB, CDT1, LOC143666,
H3C8, PREPL, HCFC1, RRS1, GYG1, PASD1, SBDS, RSBN1, E2F2, AGA, ACAP2, TEX30, JADE1, ZNF513, ARL2, TIMD4, LYRM9, H2AZ2, GTF2I, UBALD1, FLYWCH2, DNAAF11, ASPSCR1, PYCR3, TMEM33,
RPS6KA5, HIKESHI, TFDP1, TEAD2, SLC44A5, AVPR1B, TANGO2, POLRMT, CCDC149, SSX2IP, LOC100507373, CYP4X1, NUP133, TMEM135, B3GALT6, DENND10, TARS1, BRAT1, GSPT1, SLX4IP, GAB3, ADRM1, RBM7, NCKAP1, ATP5ME,
EMC2, C11orf21, EIF2S2, SNORD99, NANP, AFG1L, C1orf52, COL10A1, INVS, PUDP, MIR132, YPEL1, ITGB3, SPATA12, APOC4, TRIM13, NCBP1, RAP1B, AJM1, ZNF75A, CD59, DBF4, SIRT1, ELK4, ATP9B,
ARRDC2, MBNL1, CARD8-AS1, HCG11, SPCS3, NCOR1, SFRP5, MIR4519, ESCO2, RHOB, SNU13, TAFA5, RAB33A, MIR3918, LOC389247, NKIRAS1, ATP13A3, DNTTIP2, DHRS3, ERMAP, CWF19L1, ZNF639, MRPL44, AGO1, PDGFRL,
SLC7A5, TRPA1, GTF2A2, ZBTB18, C6orf89, GLOD4, ZNF292, ALDOC, FBXW12, COPG1, DRC7, TUBGCP4, GCC2, DNAJC11, SREK1IP1, NFX1, CKAP2L, MTPAP, JOSD1, MAF1, AGGF1, KIF11, IER3, ME2, DNAJA1,
TDRG1, KIF20A, PLEKHH3, ZBTB7A, ANXA2R, SAMD1, FANCD2OS, GAB1, RNF19B, RNF183, ZBTB7B, GALNT9, AP5Z1, NIT2, UBE2C, SUV39H2, CARD19, SNX6, APOC4-APOC2, THAP7-AS1, CASP10, DNAJC5G, MKRN2, KRTAP10-4, GNB1L,
CLNS1A, IKZF5, ANPEP, KCNQ1OT1, TEFM, RP9P, SPTY2D1, HCCS, CDCA3, SLC2A10, ZNF18, DLEU1, SPTLC1, RPS16, TRAFD1, PIM1, SIGLEC5, NMT1, SLC6A13, C18ORF21, RRM2B, RNU11, CFAP69, TXNL4B, ZNF665,
EIF3B, LILRB3, DDX19B, COLQ, MFN2, REN, SETD5, FBXO38, NR5A1, FADS3, NUP62, NUDT12, SRM, TAF6L, SLC12A4, PPP1R12C, MIR519A2, SYNC, MYOM1, PIM3, GNB5, ITGB1, ZFAND2A, DR1, FAM220A,
RCOR1, MRGPRG-AS1, SRSF8, ANKRD13C-DT, HCFC2, C11orf65, MIR3193, RHOQ, S100A11, ZSCAN22, MIR17, PLGRKT, RIC8B, CDC14B, RMDN1, U2AF2, HPCAL1, TM9SF2, USP7, IRF1, CLPS, MAP4K3, TMEM209, NOTCH2NLA, EIF2S1,
RACGAP1, ZFAS1, RIDA, PELI1, SELENOT, TRAM2, SLC25A40, KRT2, TECPR2, PAFAH1B3, TRPM4, OASL, PPIE, AGBL5, RFT1, CNPY4, CELA2A, EP400P1, HLA-E, CCR4, TWF1, WDFY2, CDC23, MRGBP, CBLB,
UNC13B, YLPM1, ZNF837, MAP3K12, CCDC83, WNK1, CLEC4E, SPATA2, LOC100289361, DPY19L3, ZNF614, RGS13, ANKS1A, COMMD8, CHP2, STT3B, UPK3B, GATAD1, ZNF646, RAB40C, FAM24B-CUZD1, GTF3C2, CC2D1B, RMRP, RAB11FIP1,
MIR455, MSRB1, H4C8, ETNPPL, MIR4280, ZNF106, MIR148B, PPP3CC, OSGEPL1, DEFB126, COPE, ZFX, CALR, SLC41A1, MIR3191, HLCS, SCARB2, DCAF16, RABAC1, NUDT15, CRYL1, ZNF354A, TNK2, TEX2, DAPK3,
TTC14, HYLS1, ADAT1, DYSF, TOMM20L, AAMP, POLG, SUDS3, LSMEM1, NMRAL2P, CASKIN2, GUK1, ZNF317, KCTD9, EXD2, SF3B5, BUD23, MIR4722, SNORA38, FAM76B, KLHL21, AIM2, LRRC75A, TYW2, TRAPPC8,
HUWE1, ESYT1, VANGL1, C19orf33, RNF4, TSKU, AKIRIN1, PTPMT1, MIR4651, ACOD1, NPHP4, ULK1, CEP250, SOWAHA, ABCE1, CCP110, ADAM15, TTC4, LAT2, UQCC3, SH3GL1, IST1, SH3BGRL3, ATP5PF, CDK4,
PPAN-P2RY11, NME1-NME2, KLHL2, VMP1, CREB3L4, TMCO2, NLRC3, IKZF1, ZBTB14, NXT1, RAMP2, LTV1, ARID4A, GYPC, MIR3688-2, WWC2, APOBR, SAMM50, VSTM4, OLMALINC, MAIP1, DEF8, LGR5, PAQR8, SYNJ2,
TIPRL, BIRC5, METTL23, GLUL, POLR1E, RUSF1, ZC3H6, YIF1B, SRFBP1, ZMAT3, SLF2, DCAF15, RBFOX2, ATP6V1B2, ATG9A, COA4, STX11, SLC22A3, STAT3, CYTH3, MS4A6E, KCTD16, PNPLA7, ST7, MGME1,
GPN3, CHD9, CMTM4, DHX33, MFSD6, DUSP23, TSPAN8, EML6, ZNF618, TSPYL2, PAN3, ARV1, CPNE7, GNB4, PRKAR2B, CTU1, TMEM43, SACK1A, ARL16, ADGRE5, SMIM14, AUH, MRPL21, CYP8B1, SENP1,
URGCP-MRPS24, ARG1, OTUD7A, MIPOL1, H2BC9, ALKBH2, DELE1, TSPYL1, NDE1, MMRN1, TMC7, ZFAND6, BLTP3B, SRSF10, PHF2P1, MBIP, MSH5, MED14, DCAKD, SRSF1, ACTMAP, TRIB2, MIR4727, HM13, HIPK3,
PITHD1, H2AC20, VPS13C, GGACT, ZNF740, RPAP1, POLB, ORMDL3, RAB1B, FZD4, GARIN5A, LCN2, DMAC1, ALMS1, LINC01011, AP3S2, MMACHC, C2CD4A, THYN1, PARPBP, PRDX3, OR7G1, FLOT1, MED4, PLEKHB2,
DCLRE1B, FAM120B, FEM1C, PHOSPHO2-KLHL23, CHRAC1, ZNF821, FTCD, EPB41, ANKRD36B, NR0B2, COL15A1, MCM2, CDKN2D, SLC44A2, SERINC5, RUVBL1, OXA1L, EGR2, CSK, CNPY2, IFI35, EIF4H, CYP20A1, CARNMT1, MIR591,
MKI67, BLM, FBXO15, MIR320A, DDX17, GABBR1, MYO1D, PDCL3, ACTR1B, ZNF689, MIR3651, MORF4L2, CFAP126, FAM222A, VAPA, IL21, CAVIN1, PCMTD1, NSMAF, IRAK3, YY1, TMEM233, RPUSD2, DHFR2, SEC11A,
ZKSCAN2, MIR623, CCDC191, SHANK3, ETS2, EIF3J, JAGN1, SLC35E2A, ZNF184, CCR3, CCDC117, USF2, KIAA1143, ZNF165, THSD1P1, ZNF319, BCL2L13, QPRT, REPIN1, SGO1, DUSP28, PLEKHJ1, PRKDC, SPTA1, FRK,
STAB2, ZNF587, TMEM9B, USP37, ZFYVE16, PHF14, OR6X1, PARP1, KIF23, SPRY4, RGS1, EPB41L4A, INPP5F, ZPR1, SEPTIN8, TCP1, MYH9, PBX1, LIPC, PIGR, ALDH8A1, UBP1, STK11, MPI, TIGD7,
NACA, NIPAL3, RTEL1, ABHD13, IL15RA, SLC5A11, EPC1, ELL2, TMF1, HNRNPR, CDK5RAP1, H2AC14, NANS, NLN, SMAD4, SUB1, ROMO1, TRPS1, GSTK1, IRF9, COX11, RPN2, LMAN1, ANKRD24, UOX,
CTSZ, RELA, DOLPP1, SYP, MS4A2, SSBP2, BTK, GEMIN2, NFE2, GULOP, GUSBP1, BBLN, SNORD57, NFKBID, QTMAN, PMS2P5, KLKB1, EGLN3, PEG3, ARPC1A, LOC100294362, ROM1, EP400, MYCT1, VPS13B,
PTPRVP, CAAP1, COX5B, RABEPK, DES, SNX22, RAD51AP2, SGSM1, TRPV3, BLOC1S1-RDH5, PNKP, TP53BP2, MARCHF2, TEN1, CTDP1, DYRK3, COX7A2L, CYCS, NR2F2, TATDN2, RDX, SMS, GTF2H3, GP5, PPP1R9B,
TCF25, GSTT2, SLC17A4, CEP350, CORO2A, SH3GLB2, CZIB, GPAM, IFT172, TAF6, PPIB, ILF2, SLC44A1, HRC, INSYN2B, TSR1, AHCTF1, CLRN3, CIAO1, IER5L, AFDN, SMARCC1, AQP10, SH3BGR, GMPS,
MCFD2, KLF9, HYCC2, PLLP, PPAT, NKAIN3, TFB1M, MICAL1, MIR20A, OAZ1, CMC4, BAGE5, CRACR2A, CCNB1IP1, RBM19, CFAP96, KLF11, NXPE2, RPL32, SLC39A1, LOC113230, EEPD1, SIL1, VCL, SAMD14,
MAP1LC3B2, RPL17-C18orf32, SNIP1, GP1BA, PARN, CFL1, GPR19, COPS4, MIF4GD, FANCD2, LYL1, DDX42, CT55, MYO1A, SLC8A2, DNAJC21, FBXW8, MIR1908, AP1G2, HAUS8, AK3, RAP2C, EPSTI1, RNASE2, TTC31,
TTC3, CLCN3, IL13RA1, PSPH, KLHDC10, TBX18, DIPK1A, TGFBRAP1, IPPK, FSAF1, ZNF438, H3C10, DDHD2, C8orf74, MARK3, POFUT2, FOS, METTL27, PAXIP1, MZT1, ST7-OT4, OR4N5, ATP6V0E1, DROSHA, RNF128,
TRIM36, TNRC18, POPDC2, SMG7-AS1, ZNF777, KLK13, SLC25A25, RBM34, WASL, BRCC3, SYAP1, ZC4H2, NAXE, LMBR1L, OCEL1, CYB561D2, LY6G6C, LOC100506023, ATG16L1, PHYHIP, ZBED8L, MCTP2, SMARCAL1, ZNF749, CFAP95,
ERCC6L2, EIF5, UAP1L1, PRR16, SSH2, PPRC1, GIT2, PSMB2, PSMB8, SPG11, SNORD42B, MAP2K5, GNAI3, UHRF2, SPOP, EXOC3, TSN, ASAP1, WARS1, TMEM179B, NSUN3, HDAC6, CALHM1, TMEM98, SPRED1,
EHBP1L1, RSRP1, PHC2, HSPA1A, LTAP1, DDX23, ADNP, FASTKD4, GOLT1B, EMC6, MED11, AZI2, ELOVL1, UTP18, CCNB1, WDR37, MSL1, MRPL16, DCTN4, TOP6BL, DDX54, HSPB7, TBP, ZBTB1, ADHFE1,
WDR73, GPC6, MORC2, MRAP, EYA1, TEF, TERB2, MBOAT2, AQP7, CLIC1, ARL4A, SMG5, HACD2, HFM1, ACSL4, SRPRA, SKIC8, RPAIN, ITGA9, BTG3, TFCP2, PSMC6, KLC4, DDX41, IGLL1,
DOCK7, TNFRSF10A-DT, ACCS, CFDP1, DOCK11, SCAND2P, PNPLA4, TMOD3, USP5, IFI30, GAL, TNRC6A, CCDC106, PPM1B, AFTPH, MIR4434, ART4, RNF103, TSPAN13, NUBP1, ARRDC3, NOTUM, PTPN7, LPCAT2, SRPK2,
UBE2W, MEPCE, JUNB, RBM6, ZNF500, PUS1, HDAC5, LOC100507053, ZC3H13, FBXO5, EFNA4, SKAP2, PKN3, SPIN4, DUS1L, GRK2, ITGAM, SSBP1, KCTD5, ATF7IP2, IMMP2L, SLC25A43, YBEY, DHX58, SEPTIN7,
ARL3, ANKIB1, CLEC4C, INTS13, AGFG2, RAB23, LYPD4, ELAPOR2, OMG, EHMT1, NELL1, MADD, RBBP8, FBXO10, RAB34, ZNF701, CTNNA1, PAXBP1-AS1, INO80B, CA12, KPNA6, ZRSR2P1, CLK3, ETAA1, SIGLEC10,
CCDC169-SOHLH2, CABP1, ZNF567, SEMA4C, DEPDC1B, SLC39A4, DCAF12, LEPR, INPP5B, ZGPAT, SNRNP40, PIK3IP1, ETV5, LSM7, GCH1, C17orf78, INTS4, NRROS, AUNIP, MBTPS2, CEP170B, ZBED8, MIR146B, BRCA1, KLHL27,
SLC25A13, SLC5A6, DPH2, P2RX3, LIN28B, EXOC5, BACH1, CMBL, CCL5, AKAP6, DHX29, SDHAF3, HAGHL, ATF6B, CCDC92, SFI1, NAT8B, AICDA, PCID2, RAP2B, ATXN7L2, DNAJB2, MTTP, SLC35B4, METTL13,
SMIM1, SNAR-F, PAF1, DCAF5, ARF6, NADK, ATP5F1C, NAA80, NPHP3, PML, NENF, ARPC2, CD58, S100A4, MOCS1, TMEM37, CYB561D1, TOP2B, TTC32, HPCA, FOXRED1, BRAP, RASAL1, POLR3H, RAB29,
AP1M2, RACK1, ATPAF1, GIN1, MIR21, IGFBP6, EME2, MIR1207, SPIC, PCGF5, XKR9, PPP6R2, MTFR1, EIF4E2, DHODH, S100A13, CLIP4, TSNAX, DNAAF1, DEPDC7, SENP2, ENKD1, EMC4, JPX, CENPS-CORT,
C11orf68, PEX3, NSMCE2, TTC21A, XRN2, FLVCR1, ABCA7, PATJ, POLR1C, VILL, RPL29, YBX2, RPAP3, MAN1A2, PURB, MRGPRG, TBC1D1, CHPF2, GBP4, UTP3, LOC646862, MIR4427, ATRAID, CBL, TCF12,
TARBP1, SHLD1, EIF3K, UGGT1, LOC643201, GAPVD1, CPT2, ZNF623, KRTAP5-5, UBR1, IPO13, ITSN2, EMC7, PDPR, PMS2, SNRNP48, GABPB2, H1-0, EXOG, TICAM1, CFAP221, ZNF343, PACRG, CYBRD1, DNTTIP1,
ZFYVE19, PDPK1, HUS1B, HBBP1, CAMSAP3, MUS81, C1orf116, TMEM263, NAXD, GID8, EYA3, DNAJC10, EFHC1, FAM184A, ST3GAL4, PCYOX1L, MFAP3, PAK6, WDR83OS, N4BP3, SLC49A4, CREBZF, NDUFB1, INTS6, MIER1,
PILRA, MED1, COX6C, HSPA12A, HELQ, MOGS, B4GALT2, MIR4633, SNX11, GP1BB, SLC38A10, H1-5, OXSR1, RABL2A, TMEM238, GFER, BOD1L1, ERCC1, SIRAL1, KLF15, PDIA2, SLC30A9, SUSD6, ZNF77, C9orf43,
MARCHF8, MIR3649, PPP4C, ELMOD2, ELOB, SYCP2L, HLA-DMA, DTYMK, SMIM29, TMEM256, SERINC2, SNRNP200, MAP4K4, ZCCHC7, SMURF1, VPS41, LSM10, CCDC85C, AP4B1, GPR160, NUDT3, TNIP1, LOC100288846, ELMOD3, C11orf24,
RASGRP3, CLHC1, C17orf58, MRPS9, LY6G6F, MIR92A1, DARS2, DNAJC6, RNF145, RFESD, CERS2, ERI2, GAA, THADA, H2AC15, RUSC2, HSPE1, THRA, ARHGEF6, IL4I1, CERS5, SNORA74B, TMEM185A, NFS1, PPIL2,
TNNC1, DIABLO, COA5, FICD, KBTBD4, LOC100507217, LPAR2, GATD3, MLH1, LMNTD2, PLAGL1, SPTLC2, FANCM, TOR4A, HIRA, PLRG1, MEF2A, HES1, CLTA, MCL1, UROS, OTUD3, DUSP21, LRRC59, LOC100130093,
IMP3, MYL4, GSR, NEIL2, FUT1, VAC14, TRHR, LY6S-AS1, FYB1, TTLL11, SPG21, CUTC, SOAT2, YTHDC1, CENPL, RANBP6, DKK4, PRPSAP1, NDC1, FABP3, SLC26A2, UTP14A, SMOX, CAPN15, RAB4A,
SCARB1, STX3, CHIC2, PRG2, DCTN5, TSEN2, PAPOLB, CDR2, TRRAP, P2RX4, AMDHD2, SLC38A12, U2AF1L4, CRTAP, USP30, HMBS, PSMC5, N4BP2, LIN52, MYL12A, KIF18A, FN3K, TM7SF2, LONP1, ALKBH7,
MRPL49, RAD51, AURKAIP1, ST6GALNAC1, NSG2, ZNF816, PICALM, PELO, PPT2, ZNF444, C12orf43, SDF2, CMKLR1, ZNF271P, SRR, UBE2I, NFAM1, SNRNP35, MALAT1, STK35, RHOT1, DDX49, KCNK6, NUTF2, SH2D2A,
NRGN, PKD1L2, TAX1BP1, ATP5MC1, SLC38A5, HECTD1, ATG4C, SLC25A4, POFUT3, RMP64, JAML, SNW1, PDE4A, CYSTM1, SUPT4H1, RAB3IL1, ABRACL, SF3B1, PHYH, UFD1, RUSC1-AS1, RGS5, CCDC148, CDKL1, STK10,
ANGEL1, CLCN6, PLSCR1, TRAPPC2L, GSK3A, CDON, ROCK1P1, SEC14L4, HINT3, PNPLA2, ATG10, SLC7A13, GPS2, TCP10L3, ADD1, CHERP, GJD4, LINC01816, NEK8, RAB11A, CMTR1, FBP2, MRNIP, LRRC25, ERAP2,
SLC14A1, OSER1, HSD3B1, INPP5K, SNX18, NDUFS5, AKAP1, VPS18, WDR13, RIC1, SYS1, MC1R, C2CD3, NHERF4, RNASEK-C17orf49, SLAIN2, ERCC3, IL18RAP, RARS2, MRPS25, DYNLT2B, TPGS2, CYSRT1, ZYX, UBE2E3,
TEX264, SAMHD1, PHTF2, DCBLD1, PIP5K1B, CXXC1P1, ATF7IP, NAA20, ANKRD55, EMC3, TNFSF12, AIF1, NT5M, PPTC7, LOC100507501, MTMR2, RRP1, NCK1, MARCHF9, MIR4426, ACP1, MRS2, RHBDD1, PITPNC1, SDE2,
ZER1, STARD5, ECSIT, XYLT2, IL23A, SEC24C, LAMB3, ACBD3, MANBAL, CEP57, PCBP1, UCHL3, ADIPOR1, RAB4B-EGLN2, OPLAH, SKP1, TRMT2A, H2AC16, CEP97, NAIF1, ZBTB21, POGLUT2, CARINH, MRPL11, LOC100287015,
BICDL3P, PXMP4, TCAM1P, CSF3, HACD3, FLJ40194, ETFA, SEMA6C, PPP1R13B, HTT, NAA38, TBC1D19, ARHGEF11, LY6E, PYCR1, RIIAD1, MIR4435-1, YIPF5, ATP23, GYS1, KRTAP5-1, HYI, IMPDH1, MEGF9, XRCC4,
BABAM1, FTH1, SLC12A9, UBE2L3, VAMP4, TMEM120A, TTC7A, KCNJ10, SRGAP2, SHARPIN, SMIM20, PPP1CB, OIP5, PHKG1, XKR6, BRMS1L, ATP7B, TOLLIP, MED13, BIRC2, CYGB, CCDC107, NAF1, DPM1, ALG10,
GALNT2, MYLK-AS1, ELOVL6, CKLF-CMTM1, POMP, ALOXE3, TESK1, UCKL1, SNX15, TRIM11, FOXN3, SRF, IL9R, ARHGAP12, ZNF8, SELENBP1, C7orf25, POLR3C, ATP6V0CP3, CNOT1, POLR1G, SLC39A14, PIGQ, TMEM234, PRKAB2,
PDZD8, LINC02860, C9orf72, MBTD1, MSH2, C4orf46, CTDNEP1, ATP5MK, ICAM4, NUP37, MIR4278, DYNC1H1, AGAP1, DDX52, PAFAH1B1, FAM199X, UBE2A, SLC16A5, SACK1H, GCLC, RPS21, ZNF280B, AURKB, CELF3, ILK,
BCLAF3, TNPO2, SEC16A, TMEM147, C6orf136, MIF, SLX4, RPL5, SHISA8, UQCRB, NOP53, NEDD1, SPRTN, SNX3, KPNA3, ABHD2, SMIM12, IFNL3, ARIH2, AMHR2, STUB1, MARCKS, DRD1, KDM2A, RABGGTB,
WDCP, ATG4D, PIN4, USP4, TBC1D29P, VWA5B2, HNRNPUL2, LPIN2, LYSMD2, IRF3, POLE2, TIMP1, OSTF1, ADNP2, S1PR1, TMEM60, PRDM10-DT, PEX5, MANSC1, CKLF, ECM1, URB1-DT, ZDHHC20, ZNF780A, PRKAB1,
TMEM158, BICD2, STAG2, WT1-AS, INPP5E, RXYLT1, DHFR, EBAG9, MBLAC2, H4C5, GGCT, QTRT1, STK17B, SNORA31, LKAAEAR1, SENP6, FKBP4, GSTCD, OR10H1, RPS6KA3, ZNF805, AHSP, YPEL4, SH2D4B, NEIL3,
ICE1, SNORA44, TRIP11, UROD, TSGA10, PPP1R3E, PARP4, MBD6, ISY1-RAB43, EIF3F, ADARB1, TBC1D31, AQP8, TIGD5, HMGA1, PGD, ZNF786, COMMD9, NOC4L, SNORA22, SLC17A5, PHF20, CENPF, MYORG, QRFP,
CDS2, HEXD, IL10RA, TMA16, INTS10, TNNI3, EXOSC3, ZC3H10, TBCK, OSCAR, NDUFB7, RETNLB, DMAC2L, SUMO3, SAP130, FKBP3, SCN11A, GINS3, PSMA4, RNASEK, KCTD3, CYP39A1, MAPK14, RECQL, CBR1,
STRIP1, KEAP1, NOA1, LCP2, MIR3188, IP6K2, NDUFC1, WDR82, JKAMP, CPS1, SPON2, WDR89, IL27RA, GPATCH1, MIR4441, PSKH1, UBE2O, DCPS, CDKL3, COG2, DYNLT1, TP53BP1, GFRA3, NFE2L2, FUT2BP,
PIBF1, ENDOV, CDC37L1, WRNIP1, RNASE4, MMAA, FOXP4, TMED5, TMEM128, NUP54, MIR19A, GCFC2, MRPS33, MARCKSL1, RPL23A, KIF18B, PNRC2, NAP1L5, MORC3, PDCD4, SFXN5, AKTIP, FUBP3, BUB1B, ALDH1A2,
ZNF598, YY1AP1, SSH1, YPEL2, CRLF3, TPR, POLD2, OMA1, TM9SF1, ZNF224, TNFSF9, PSCA, TADA2A, STMN3, HNRNPLL, ATG101, SNORA21, MDH1B, TGIF2-RAB5IF, SUZ12, RPS14, TRMT44, ITPKA, LOC257396, MIR4469,
CGNL1, NOL11, DNAAF2, TSPAN4, TIMP4, MMUT, C5AR2, GGPS1, RBL2, PAN2, RCCD1, CTR9, GBA1LP, DVL3, MROH8, SMAD2, DCAF8, PPIL6, MYL12B, AHI1, PDIA3, PIRT, LEPROT, CIC, GMDS,
UBA3, CUL3, ZDHHC6, CIMIP6, ATP1A1, ANKRD39, LOC100131347, SLC30A1, SRP14, RFFL, PCOLCE, CSPP1, AIP, SEC23A, DNMBP, SPAG5-AS1, ZSCAN29, SLC16A6, IFITM10, TPGS1, ZKSCAN8, OLFML3, ATP5PB, PDIK1L, VPS35,
ADAM1B, MAP1S, PPIH, PRDX4, H2AC6, CD200R1, GDA, LOC100506746, MAGOH, RABEP2, DGCR2, APOD, PIKFYVE, RFC1, TADA1, SOD2, SRP54, OSBPL3, ATE1, NCOA4, MIR18A, SLC38A7, CACUL1, PLPPR3, CDCA2,
CD320, PARK7, NT5C3A, OR6K2, HEG1, SLC4A2, EXD1, PHETA2, ZNF12, XPO1, LYSMD3, CCNG1, RPL13, OAS3, ATL3, CPVL, SHTN1, HERPUD2, GPR132, UBE2L6, LINC01599, SUV39H1, MOB4, CD248, PMF1,
C2CD5, NTN3, TADA3, DAND5, NCLN, RTF1, KLF3, HGS, GLS, HAUS5, MIR4703, CIPC, PIK3CA, HBEGF, HACE1, MAP7D1, GPHRA, TKFC, SPIN1, KLHL5, BBS9, TEX261, NDUFAB1, MAP2K1, TDP2,
C1orf21, OVCH2, DAPP1, NOL8, MICOS13, SMCR8, ATP2A3, TMEM41B, IL17RD, BIVM, NSUN6, SNORD105, TBC1D32, SERHL2, GMEB1, FLVCR2, PSAT1, SASS6, RTP3, ABTB1, ZNF420, MAEA, NUDT13, DESI1, ALOX15B,
SHC1, ZNF484, SELENOH, PSMD12, MIR3646, GBGT1, FBXL17, PPY, DLGAP5, RNF168, PHETA1, EIF4EBP1, GABARAPL2, MSX1, TP53I3, CD151, TAGLN, VKORC1, ATXN7L3B, CDO1, BCKDK, RCHY1, SCAMP2, CACNA1A, MPP4,
SCYL2, DRG2, FPGT-TNNI3K, PAQR9, RNF39, GNGT2, GCAT, ACOT1, GULP1, PPP1R13L, H1-3, LOC100507194, NCK2, NCEH1, USP42, MAPK8IP1, SLC66A1, CXXC5, WDR77, NIBAN1, PHLDA1, CLEC4D, UNC45A, ST20-MTHFS, RUBCN,
PTCD3, SUGT1, GPHRB, MGARP, DEDD2, EMG1, TMPO, PIGT, NUP42, DAD1, KRABD5, DTWD2, PACSIN2, COX20, RWDD3, EIF4G3, UBE2D4, ARSB, SETD2, MRGPRE, ZBED5, LIPA, TTC12, AK8, POM121,
UFSP1, VPS26C, AKNA, OR51M1, STK4, RRAD, CAND1, NMRAL1, KCTD14, PDE4DIP, AMN1, USP25, GOLGA2, GOT1L1, FBXL15, DLL3, ITSN1, SLC7A5P2, MIIP, POLR1F, ATG5, NPL, ZKSCAN4, MAP3K1, AGAP3,
LOC100506083, RAPGEF6, PFDN5, NXPH3, EAF1, STK3, MRPL57, SYNRG, FBXO27, SAFB2, MOB1A, NR2C1, GLB1, SLC35G6, UBXN4, ASNS, OSBPL2, CCR2, ABHD6, TBKBP1, RNF44, CRAT, ZNF239, GTF2B, INO80C,
MYO9B, EOLA1, PUS7, CMPK2, RPS10-NUDT3, CCDC77, VGLL1, MRM2, CLCA1, FAM120AOS, NME1, RTN3, ERO1A, GBA1, CRY1, ERICH4, UQCC6, AP3B1, GOLIM4, THAP2, DDOST, DCAF1, SDC1, ZNF579, ITFG1,
LSG1, SON, MXD1, DFFB, MAD2L2, SCRN1, KLHL18, MLLT6, CDK7, ZDHHC12, NBR2, RHCE, MED25, RPAP2, EXD3, RWDD1, BOK-AS1, SPTB, TMEM239, SYT5, C1orf216, MTCL1, VWDE, YJU2, MCAT,
UBR7, NIN, SLFN14, MAP1LC3B, OGFOD2, MIR103A2, USP9X, CTNS, YWHAQ, SAA1, CRADD, CEP70, MSRB2, ANLN, LMAN2L, FAIM2, MTX1, SLC71A1, MICU2, KATNB1, SNORD35B, KPNA2, MAPK1IP1L, GRID2IP, RAB8A,
LOC100128531, NDUFB2, KIF24, MRPL23-AS1, BRD7P3, WDR33, GHITM, CENPM, ALG1, FBXL20, MANEA, KEL, UIMC1, NAPRT, SNX12, ANKFY1, PSMB5, XPOT, UBAP2L, ABCD1, PPFIA3, CYB5R2, TMEM18, IGFLR1, DNAJB11,
PRP4K, RBM45, H4C9, PCYT1B, SMIM22, GTF3A, FGF5, GALNT6, PRKAG1, CD84, ISG15, SPRY2, DOCK8-AS1, SMIM13, LLPH, SAP30, DNAJC2, CXCL1, CHCT1, ZNF41, BAG1, CYP2S1, HHIP, NCBP2, COQ9,
PPP6R1, QKI, TBCCD1, SH3GLB1, CBX3P2, RANBP3, VPS8, CEP43, RBBP4, DYNC2LI1, ICMT, SPRYD7, MINK1, IL11, GSK3B, F2RL2, RRP15, TCERG1, RBBP7, FAM135A, ACAT1, TSNAXIP1, CCDC180, RELT, VPS33B,
BBS10, NEU1, OR52A1, PDCD2, CAMKMT, TES, MRPL45, ITPR2, H2BC21, PRXL2C, LZTS2, ZHX1-C8orf76, HSF2BP, SHMT1, SLAMF9, KLC2, BBS5, SPN, MRPS12, DCP1B, RAB13, PSMA1, MIR4692, ARRB1, AARS1,
PPHLN1, PRR18, TGS1, TMEM161B, PAPSS2, ZFP36, ZNF736, CHST5, NIFK, RPL7, GALT, EML2, CAP2, FGFR1OP2, SLC9B1, MYO6, INSIG2, IL1R2, TBX6, CENPV, ENTREP3, FKBP14, RPL7A, DNAJB12, PLCXD1
